Curated Gene Ontology annotations of one organism
Evidence codes: ISS sequence or structural similarity

copper ion binding (molecular function, GO:0005507)
- P41963 (Extracellular superoxide dismutase [Cu-Zn]): enables, ISS

fatty acid binding (molecular function, GO:0005504)
- far-1 (Fatty-acid and retinol-binding protein 1): enables, ISS PMID:12106870

retinol binding (molecular function, GO:0019841)
- far-1: enables, ISS PMID:12106870

zinc ion binding (molecular function, GO:0008270)
- P41963: enables, ISS

extracellular region (cellular component, GO:0005576)
- far-1: located in, ISS PMID:12106870

Organism: Brugia pahangi
